Organism: Homo sapiens
Source: ChEA3, literature ChIP-seq library
Content: genes bound by the factor in one published ChIP-seq study

Putative targets (1856):
AADAT AAMP ABCA15P ABCA7 ABCB10 ABCB6 ABCC1 ABCC2 ABCC4 ABCD1 ABCD3 ABCD4 ABHD12 ABHD15 ABHD4 ABHD6 ACBD3 ACE ACER2 ACIN1 ACOT7 ACP6 ACSF2 ACSM2B ACSM3
ACSS1 ACTN4 ACVR1 ACVR1B ACVR2A ACYP1 ADAM15 ADAM32 ADAM8 ADAM9 ADAMTS17 ADAR ADAT1 ADAT3 ADCK1 ADGRF1 ADIPOR1 ADM ADORA2B AGFG1 AGFG2 AGO3 AGTPBP1 AHCTF1 AHNAK
AHR AHRR AIDA AIF1 AIG1 AK2 AKAP14 AKAP5 AKR1C1 AKR1C3 AKR7L ALAS1 ALCAM ALDH18A1 ALDH3A1 ALDH3A2 ALG14 ALG6 ALG8 ALKBH5 ALOX15 ALOXE3 AMBRA1 AMFR AMIGO2
AMOTL1 AMZ2P1 ANKFN1 ANKRD13B ANKRD13D ANKRD2 ANKRD36 ANKRD36B ANKS4B ANLN ANO8 ANP32B ANP32E ANXA11 ANXA2 ANXA4 ANXA8L1 AP1M1 AP2B1 APIP APOBEC2 AQP10 AQP11 ARF5 ARF6
ARFGEF2 ARHGAP11B ARHGAP12 ARHGAP17 ARHGAP21 ARHGAP27 ARHGAP28 ARHGAP5 ARHGAP6 ARHGDIG ARHGEF1 ARHGEF10L ARHGEF12 ARHGEF16 ARHGEF17 ARHGEF2 ARID1B ARID2 ARID5B ARL14 ARL2 ARL4C ARL5B ARMS2 ARNT
ARRB1 ARRDC3 ASB2 ASH1L ASPA ASPM ATF1 ATF6 ATG4C ATP11B ATP1A1 ATP1B1 ATP5F1B ATP5F1C ATP5F1D ATP5IF1 ATP5MC2 ATP5MC3 ATP5PB ATP6V0A1 ATP6V0A2 ATP8B1 ATXN2L ATXN7L2 AUP1
AURKAIP1 B3GALNT2 B3GALT2 B3GNT2 B3GNT3 B3GNT6 B4GALT3 BACE2 BAG6 BAHCC1 BAIAP2L2 BAMBI BAZ1A BAZ2A BCAR3 BCAS2 BCDIN3D BCL10 BCL11B BCL2L1 BCL2L14 BCL2L15 BCL9L BEST1 BHLHA9
BHLHE40 BIRC3 BMP8B BMPR1A BMS1 BMS1P1 BPTF BSDC1 BTBD3 BTG1 BTG2 BTRC BZW1 C2CD2L C4BPA C4BPB CA14 CA2 CA4 CAB39 CABIN1 CACNA1S CACNA2D3 CACYBP CADPS2
CALCOCO1 CALM1 CALM3 CAMK1D CAMK2G CAMSAP2 CAMTA2 CAPN1 CAPN10 CAPN11 CAPN2 CAPRIN2 CAPZA1 CAPZB CARMIL1 CASD1 CASKIN2 CASP4 CAST CASTOR2 CASZ1 CAT CBFB CBLIF CBLN3
CBR4 CBY3 CC2D1B CCDC18 CCDC34 CCDC47 CCDC6 CCDC77 CCDC83 CCDC85C CCDC88C CCL1 CCL28 CCM2 CCNT1 CCNT2 CD247 CD2BP2 CD46 CD55 CD58 CD84 CDC14A CDC20 CDC42BPG
CDC42EP4 CDC73 CDCA3 CDH24 CDHR1 CDK10 CDK13 CDK18 CDK3 CDK4 CDKL1 CDKN1A CDKN1C CDKN2B-AS1 CDS1 CEACAM18 CEACAM22P CEBPB CELA2A CELA3A CELA3B CENPA CENPS CEP170B CEP55
CEP76 CEP85 CERK CERS2 CERS4 CES2 CFAP45 CFAP74 CFC1B CFLAR CGN CHD1 CHD1L CHFR CHI3L1 CHKA CHML CHPT1 CIMAP1B CISH CITED4 CKB CKS1B CLCN6 CLDN2
CLDN4 CLDN7 CLDN9 CLDND2 CLEC11A CLINT1 CLN8 CLTC CMAS CMKLR1 CMTM6 CNN3 CNNM3 CNTNAP5 COBL COBLL1 COG1 COMTD1 COQ8A CORO1C CORO2A COX10 COX19 COX20 COXFA4L2
CPA6 CPD CPEB4 CPNE3 CPSF6 CRADD CREB3L1 CREM CRK CRLF3 CRLS1 CRTC2 CRY1 CRYBG1 CSF1 CSF3 CSK CTBP2 CTDSPL CTNNBIP1 CTSE CTSK CTTN CUL2 CUTC
CWC15 CXCL3 CXCL5 CXXC5 CYB5R3 CYMP CYP17A1 CYP2A6 CYP2A7 CYP2C18 CYP2C19 CYP3A43 CYP4F2 CYTOR DAAM1 DAB2 DAB2IP DACT3 DAD1 DAPL1 DAPP1 DARS2 DBF4B DCAF5 DCAF6
DCAF7 DCAF8 DCLRE1C DCPS DDAH1 DDIT4 DDOST DDX11 DDX31 DDX3X DDX42 DDX47 DDX59 DEDD DEGS1 DEGS2 DENND2D DGKA DGKD DHCR24 DHRS1 DHRS11 DHRS3 DHRS7 DHX9
DIABLO DIO3OS DKK1 DLEU1 DLGAP1-AS1 DLGAP5 DLST DLX2 DMKN DNAJC11 DNAJC14 DNAJC16 DNAJC3 DNASE1 DNASE1L3 DNM2 DNMBP-AS1 DOCK6 DOCK9 DPCD DPH1 DPH2 DPM3 DPY19L1 DPY19L3
DR1 DRC12 DRC8 DTX2 DTX4 DUSP2 DUSP4 DUSP5P1 E2F1 E2F6 ECHDC1 ECI1 EDEM2 EDEM3 EDN1 EEF1A1 EEF1G EEIG1 EFCAB14 EFNA1 EFNA3 EFNA5 EFNB2 EGLN1 EHBP1
EHBP1L1 EHD1 EHD4 EHF EID3 EIF1 EIF2B3 EIF4EBP2 EIF5A2 ELF3 ELOVL1 ELP3 EMC9 ENC1 ENO1 ENO2 ENO3 ENSA ENTREP2 EPB41 EPB41L2 EPC1 EPHB3 EPN3 EPS8L3
EPX ERC1 ERLIN1 ERN2 ERO1A ERP29 ERRFI1 ESRP2 ESYT1 ETFA ETHE1 ETV2 EVPL EXO1 EXOC7 EXOSC1 EXOSC10 EXOSC8 EXT2 F10 F11R F7 FAF1 FAM111A FAM151A
FAM151B FAM168A FAM174B FAM234B FAM3C FAM86C1P FANCF FASN FBXL19-AS1 FBXL9P FBXO2 FBXO28 FBXO34 FBXO45 FBXO9 FCAMR FCGBP FDPS FDX1 FGF8 FGGY FLVCR1-DT FMN1 FMNL1 FMO6P
FMO9P FNBP1L FNTB FOS FOXA1 FOXH1 FOXJ3 FOXK1 FOXK2 FOXM1 FOXN2 FOXN3 FOXN4 FOXP1 FREM2 FRMD5 FSD1L FST FTH1 FTL FUBP1 FUT1 FXYD5 FXYD7 FYB1
FZD5 GABARAPL1 GABPB2 GABRP GADD45A GALC GALE GALNT16 GALNT2 GALNT5 GAMT GAREM1 GART GATA6 GBA1 GBA1LP GBP2 GBX2 GCDH GCNT1 GCNT2 GCSAM GDE1 GDF11 GDF15
GEMIN7 GET3 GGCT GGH GGNBP2 GGTLC2 GJA3 GLCCI1 GLRX2 GLS GLYCTK GMEB1 GMEB2 GMFB GNB3 GNG3 GNRHR2 GOLPH3 GORAB GPATCH1 GPATCH3 GPD2 GPHN GPHRA GPN2
GPRC5C GPRIN2 GRAMD2A GRHL2 GSE1 GSG1 GSTA5 GSTM3 GSTM4 GSTO1 GSTP1 GTF2A1 GTF2B GTF2H1 GTF2H2B GTF2IP1 GTF2IRD2 GTF3C2 GTPBP4 GTSF1L GUCA2A GUCY1A2 GULP1 GZF1 H1-0
H1-2 H2AC15 H2AC20 H2AC25 H2BC17 H2BC18 H2BC21 H2BC3 H2BC4 H2BC5 H2BC8 H2BP1 H3C3 H4C3 H4C6 H6PD HABP2 HACD1 HACD3 HAPLN2 HBA1 HBP1 HEATR1 HECTD1 HECTD3
HELB HELLS HEPACAM2 HERPUD1 HES1 HES4 HES7 HEXIM2 HEY1 HHAT HIC1 HIF1A HIF3A HINT1 HIVEP2 HJURP HK1 HKDC1 HMGCS2 HMGN4 HMOX2 HNF1B HNF4A HNRNPA3 HNRNPF
HNRNPH1 HNRNPR HNRNPU HNRNPUL1 HOMER2 HOMEZ HOOK2 HOXA4 HOXB2 HOXC4 HPGD HPX HSD11B1 HSD17B7P2 HSD3B1 HSDL2 HSPB3 HSPBP1 HSPE1 HTATIP2 HTR6 IARS2 ICAM2 ID1 ID3
IDH1 IER5 IER5L IFI6 IFITM2 IFITM4P IFITM5 IFRD2 IGF2BP1 IGFBP3 IGSF3 IGSF9 IKBKE IL17RE IL1R1 IL20RA IL22RA1 IL33 IL4R ILF2 ILF3 IMP3 INF2 ING1 ING5
INO80 INPPL1 INSIG2 INTS6 IQGAP2 IRF2BP2 IRF9 IRS1 ISG20 ISL2 ITGA2 ITGA3 ITGB1 ITGB8 ITIH2 ITLN1 ITPKC ITPRIP ITSN2 IVNS1ABP IWS1 JAG1 JAML JUN JUNB
JUP KANK1 KAT2B KAT6B KBTBD2 KCNAB2 KCNE3 KCNG3 KCNH1 KCNH8 KCNJ2 KCNK15 KCNQ1 KCTD1 KCTD20 KCTD3 KDELR2 KDM2B KDM4B KDM4E KHDC4 KIAA0319L KIAA0408 KIAA1217 KIF17
KIF21A KIF26B KIF5B KIFC1 KIFC3 KITLG KLF3-AS1 KLF5 KLF6 KLF9 KLHDC2 KLHDC8A KLHL20 KLHL21 KLHL41 KLK10 KLRC2 KPNA6 KRAS KRT15 KRT18 KRT19 KRT24 KRT3 KRT8
KRT80 KRT86 KRTAP4-1 LAD1 LAMB3 LAMC1 LAMC2 LAMTOR2 LANCL2 LAPTM4A LAPTM4B LARP4 LATS1 LDAF1 LDHA LDHAL6A LDHC LDLR LECT2 LENG9 LGALS3 LGR5 LIG3 LIN28A LIN9
LINC00189 LINC00339 LINC01138 LIPH LIPT2 LIX1 LMNB1 LMO4 LMO7 LMTK2 LPAR2 LPCAT3 LPGAT1 LRATD1 LRCH1 LRIG1 LRIG2 LRIG3 LRP10 LRP2 LRP5 LRP8 LRRC27 LRRC37A3 LRRK1
LRTOMT LSG1 LSM14A LSS LTBP4 LY6G5C LYPLA1 LYRM1 LYZ MACC1 MAFG MAGI3 MALAT1 MAML2 MAP10 MAP3K13 MAP4K4 MAPK13 MAPK3 MAPRE2 MARCKS MARS1 MATN2 MAZ MBD6
MBNL3 MBOAT7 MBTPS1 MCM3 MCRIP1 MDH1 MDK MDM2 MDM4 MDN1 ME3 MED13 MED13L MED18 MEF2C MEGF6 MEIG1 METAP2 METRNL METTL13 METTL15 MFHAS1 MFN2 MGAT3 MGAT4A
MGST2 MGST3 MIB2 MINDY1 MINPP1 MIR100 MIR10A MIR1203 MIR1252 MIR133B MIR137 MIR138-2 MIR1469 MIR191 MIR194-2 MIR196A1 MIR200C MIR202 MIR320B1 MIR375 MIR550A1 MIR554 MIR609 MIR618 MIR661
MIR663A MIR759 MIR760 MIR9-1 MIR935 MIR939 MIS12 MKI67 MLEC MORN1 MPC2 MREG MRPL17 MRPL27 MRPL58 MRPS23 MRPS9 MS4A6A MS4A7 MSH3 MST1L MST1P2 MST1R MSTO1 MSTO2P
MSX2 MT1B MTARC1 MTCL1 MTF2 MTFP1 MTHFD2 MTHFR MTHFSD MTIF3 MTMR11 MTMR4 MTOR MUC1 MUC13 MUC2 MUC20 MUCL3 MUL1 MUTYH MVP MXI1 MYC MYCBP2 MYL12A
MYL6B MYO6 MYOF MYOM1 MYORG MYT1L NAA20 NAA60 NABP2 NALF1 NAP1L1 NAV2 NAXE NBPF15 NCEH1 NDUFB7 NDUFC2 NEAT1 NEBL NECAP2 NEK3 NEK9 NEMF NEMP2 NENF
NFAT5 NFE2L1 NFE2L2 NFKBIA NFYC NGLY1 NHEJ1 NIN NIPAL1 NIPAL2 NIPBL NIPSNAP1 NKIRAS2 NLN NME7 NME9 NMNAT1 NOB1 NOCT NOP53 NOP58 NOS2 NOSTRIN NOTCH2 NOTCH2NLA
NPAT NPBWR1 NPL NQO1 NR0B2 NR1D1 NR1H4 NR2F2 NR5A2 NRCAM NRG4 NRP1 NRXN3 NSRP1 NSUN4 NTAN1 NTN4 NTRK1 NUAK2 NUCB1 NUCB2 NUCKS1 NUCLEOLIN NUDC NUF2
NUP153 NUP210L NUP88 NUPR1 NUSAP1 NVL NXPH2 OAT OCRL ODAD1 ODAM OLFML1 OPN3 OR10A3 OR1D2 OR1F1 OR2S2 OR9Q2 ORAI1 OSBP OSBPL11 OSBPL7 OSBPL8 OSGEPL1 OTOAP1
OTUD7B P3H2 PABPN1 PACSIN3 PADI2 PADI6 PAFAH2 PALD1 PALM3 PAN2 PANX2 PARD3 PARD6B PARK7 PARP14 PARP4 PARP6 PATJ PATZ1 PAWR PAX2 PBX1 PCBP1 PCBP2 PCDH1
PCDH9 PCF11 PCGF2 PCK2 PCNX1 PCNX3 PCSK4 PDCD2L PDCD5 PDE4C PDE4DIP PDGFB PDHA1 PDHX PDIA5 PDIK1L PDLIM1 PDSS1 PDZD8 PDZK1 PDZK1IP1 PEAR1 PEDS1 PEG10 PER3
PET117 PEX10 PEX13 PEX16 PF4 PFN3 PGAM1 PGBD2 PGBD4 PGD PHC2 PHC3 PHETA1 PHF12 PHGDH PHPT1 PHTF2 PHYH PI4KB PICALM PID1 PIGH PIGM PIGU PIGV
PIK3C2G PIM3 PIP5K1A PIWIL1 PIWIL3 PKDCC PKM PKP2 PKP3 PLA2G10 PLA2G12B PLA2G2A PLA2G4E PLAAT2 PLAAT5 PLAU PLAUR PLCB4 PLCD3 PLD1 PLEC PLEK2 PLEKHA6 PLEKHA7 PLEKHG3
PLEKHM2 PLK3 PLK4 PLLP PLPP2 PLTP PLXDC1 PLXNA2 PMF1 PMS2CL PNKD PNLIPRP1 PNMA2 PNP POC1A POFUT4 POGK POGZ POLA2 POLD3 POLD4 POLG POLR1D POLR3B POLR3E
POP4 POU2F1 PPA1 PPARG PPARGC1A PPIC PPIH PPM1D PPM1H PPOX PPP1R12C PPP1R13L PPP1R14B PPP1R15A PPP1R2C PPP1R3E PPP2R5B PPP3R1 PPP3R2 PPP4R2 PPP6R1 PRCC PRDM2 PRDX6 PRICKLE1
PRKAB1 PRKACB PRKCA PRKCD PRKD2 PRM1 PRMT1 PROCA1 PROX1 PRPF19 PRPF3 PRPF38B PRR25 PRRC2C PRSS41 PRTFDC1 PSMB10 PSMB3 PSMB4 PSMD11 PSME1 PSME3 PSRC1 PSTPIP1 PTGER1
PTGFRN PTGR1 PTK6 PTP4A2 PTPN14 PTPRH PTPRQ PTPRR PTTG1IP PUM1 PUS1 PYM1 QSER1 QSOX1 QTRT1 RAB11A RAB14 RAB21 RAB27B RAB38 RAB3D RAB43 RAB4A RAB5B RAB6A
RABEP2 RABGAP1L RAD18 RAET1E RALGAPA1 RALGAPA2 RALGPS2 RAP1A RAP2A RAP2B RAPGEFL1 RARA RARB RARG RASAL1 RASEF RASGRP3 RASSF10 RASSF3 RASSF4 RAVER1 RBBP5 RBBP6 RBBP8 RBM15
RBM17 RBM39 RBM47 RBM4B RBM8A RCAN3 RCBTB1 RCN1 RDH11 RDH12 RDH5 REEP6 REG3A REG4 RELT REPS1 RERE RETSAT REV3L RFWD3 RGN RGP1 RGS5 RHBDD2 RHOC
RHOD RHOF RIMS2 RIPOR3 RNASE4 RND3 RNF111 RNF113B RNF114 RNF138 RNF139 RNF14 RNF145 RNF186 RNF187 RNF19B RNF207 RNF208 RNF220 RNF34 RNF41 RNF43 RNU11 ROBO1 ROPN1B
ROR1 RPA2 RPL11 RPL13AP20 RPL22 RPL23 RPL5 RPL7L1 RPP25 RPS10P7 RPS24 RPS27 RPS6KA4 RPTOR RRAGB RRBP1 RRN3P1 RSBN1 RSF1 RSPRY1 RSU1 RTCA RTKN RTN3 RUMY1
RUMY2 RUMY4 RUNDC1 RUNX1 RXFP4 S100A10 S100A11 S100A13 S100A16 S100A2 S100PBP SAMD13 SAMD5 SAP130 SART3 SATB2 SBF1 SCAF11 SCAMP1 SCAP SCARNA10 SCARNA13 SCARNA20 SCEL SCFD1
SCNN1A SCO2 SCT SCYL3 SDC1 SDC4 SEC14L4 SEC23IP SEC61A2 SEH1L SELENON SELENOT SEMA3F SEMA4G SEMA5A SENP1 SEPHS2 SERBP1 SERINC3 SETD5 SETD7 SF1 SF3A3 SF3B4 SFN
SFT2D2 SFTA3 SGPL1 SGPP2 SH2D4A SH3BGRL2 SH3BP1 SH3GL3 SH3GLB2 SH3RF1 SH3RF2 SH3TC1 SHANK2 SHISA4 SHLD2P1 SHLD2P3 SIAE SIK3 SIN3A SINHCAF SIX1 SKI SLC12A8 SLC13A2 SLC15A2
SLC16A5 SLC16A6 SLC19A2 SLC1A3 SLC1A5 SLC22A5 SLC25A12 SLC25A24 SLC25A29 SLC25A33 SLC26A9 SLC27A5 SLC28A2 SLC2A1 SLC2A8 SLC30A1 SLC30A10 SLC30A7 SLC34A3 SLC35B1 SLC35C1 SLC35D2 SLC35F2 SLC38A4 SLC38A6
SLC39A14 SLC39A4 SLC3A1 SLC44A3 SLC45A3 SLC46A3 SLC68A1 SLC6A9 SLC7A2 SLC7A5 SLC7A5P1 SLC7A5P2 SLC7A7 SLC9A1 SLC9A2 SLCO1B3 SLCO3A1 SLFN12L SLFN5 SMAD5-AS1 SMAD7 SMAGP SMARCE1 SMG5 SMG7
SMNDC1 SMTN SMYD3 SNAI3 SNAR-A13 SNAR-A8 SNAR-C5 SNHG12 SNORA11B SNORA14A SNORA16A SNORA55 SNORA84 SNORD127 SNORD1C SNORD68 SNORD90 SNORD93 SNRK SNX27 SOAT1 SOCS7 SOX9 SP3 SPATA31D5P
SPATA41 SPATS2L SPC24 SPEN SPINK1 SPINT1 SPIRE1 SPOP SPPL2B SPRR2A SPSB1 SPTAN1 SPTBN4 SQSTM1 SRCAP SRCIN1 SRGAP1 SRL SRP54 SRP9 SRRM1 SRSF4 SRSF8 SRXN1 SSBP3
SSH1 SST SSU72 ST3GAL6 ST6GALNAC1 ST7L STAG1 STAMBPL1 STAT2 STAT3 STAT6 STC2 STK11 STK25 STK32C STK40 STON2 STRN STT3B STX6 STXBP5 STYK1 SUCLG1 SUGT1 SULT2B1
SUOX SUPT4H1 SURF6 SUV39H2 SVIL SYDE2 SYF2 SYMPK SYN2 SYS1 SYVN1 TAF10 TAF1A TAGLN TARDBP TARS2 TAS2R38 TATDN3 TAX1BP1 TBC1D10B TBC1D14 TBC1D21 TBC1D4 TBC1D5 TBC1D9
TBCA TBCE TBL1X TBX3 TBX4 TCF21 TCL6 TCP11L1 TDRD3 TDRKH TEAD4 TECR TERF2 TFAP2C TFCP2 TFPI TGFBR3 TGIF1 THAP1 THAP2 THBS1 THBS3 THEM4 THRAP3 THRB
THSD7A THUMPD1 TIMM10 TIMM22 TIMM9 TINAGL1 TJP1 TLCD1 TLCD5 TLE1 TLN2 TM2D1 TM9SF2 TMC5 TMC6 TMCO2 TMCO6 TMEM101 TMEM105 TMEM106C TMEM120B TMEM123 TMEM125 TMEM126B TMEM135
TMEM138 TMEM141 TMEM150B TMEM167A TMEM17 TMEM183A TMEM212 TMEM229A TMEM229B TMEM45B TMEM51 TMEM60 TMEM63A TMEM69 TMEM9 TMEM97 TMIGD1 TMPO TMPRSS3 TMTC2 TNFAIP1 TNFRSF11A TNFRSF8 TNFSF15 TNNC1
TNNI3 TNRC18 TOB1 TOB2 TOPBP1 TOR1AIP1 TP53BP2 TP53I11 TPI1P3 TPM3 TPRG1L TRA2B TRAF6 TRAK2 TRAPPC4 TRAPPC8 TRERF1 TREX1 TRIB1 TRIM16L TRIM27 TRIM31 TRIM33 TRIM34 TRIM46
TRIM72 TRNP1 TRPM7 TSC22D2 TSEN15 TSHZ1 TSHZ2 TSKU TSLIG1 TSPAN14 TSPAN32 TSPAN8 TTC39C TTC7A TTLL6 TUFT1 TUT4 TXNDC16 TYRO3 TYSND1 TYW3 U2AF2 UBAP2L UBB UBE2F
UBE2H UBE2V1 UBN1 UBR4 UBR5 UCP2 UFC1 UGT2A3 UGT8 ULK1 UNC119 UNC13D UNC5CL UNC93A UPF3A USF1 USF2 USP22 USP25 USP33 USP43 USP53 USP6NL USPL1 UTP11
UTP14C VAPA VAV3 VDAC2 VIM VPS13D VPS37A VPS37B VPS37C VPS45 VPS53 VPS72 VSIG10 VSNL1 VSTM2A VWA3B VWCE WAC WBP4 WDFY2 WDR25 WDR74 WDR77 WDR81 WDTC1
WEE1 WEE2 WFDC5 WIZ WNT1 WNT11 WNT2B WSB2 WWP1 XCL2 XPOT XRCC5 XRRA1 YAP1 YEATS2 YEATS4 YIF1A YOD1 YPEL2 YPEL3 YWHAB YWHAEP7 YWHAZ ZBED5 ZBTB10
ZBTB25 ZBTB33 ZBTB37 ZBTB40 ZBTB45 ZBTB7B ZBTB8A ZC2HC1C ZCCHC10 ZCCHC14 ZCCHC9 ZCRB1 ZDHHC1 ZDHHC2 ZDHHC22 ZFAND3 ZFP91-CNTF ZFPM1 ZIC2 ZKSCAN1 ZKSCAN3 ZMIZ1 ZMYM5 ZMYM6 ZMYND8
ZNF114 ZNF137P ZNF143 ZNF181 ZNF33A ZNF398 ZNF444 ZNF48 ZNF503 ZNF513 ZNF544 ZNF573 ZNF575 ZNF587 ZNF593 ZNF641 ZNF649 ZNF669 ZNF678 ZNF687 ZNF688 ZNF782 ZNF787 ZNF792 ZNF799
ZNF839 ZNFX1 ZNHIT6 ZNRF2 ZSWIM6 ZZEF1

Experiment (factor, PMID, method, cell type, species): GATA6 25053715 CHIPSEQ YYC3 HUMAN
